Disease: retinitis pigmentosa 50
Species: Mus musculus
Database: Alliance of Genome Resources disease annotations
Description: A retinitis pigmentosa that has material basis in mutation in the BEST1 gene on chromosome 11q13.
Identifier: DOID:0110396
Synonyms: RP50
Parent terms: is a autosomal recessive disease; is a retinitis pigmentosa
Evidence codes: IEA electronic annotation

Associated genes (1):
- Best1 (bestrophin 1): implicated via orthology, IEA based on BEST1 (Hsa)
